ribonucleoprotein granule
Arabidopsis thaliana, Gene Ontology annotations

A non-membranous macromolecular complex containing proteins and translationally silenced mRNAs. RNA granules contain proteins that control the localization, stability, and translation of their RNA cargo. Different types of RNA granules (RGs) exist, depending on the cell type and cellular conditions.

Identifier: GO:0035770
Synonyms: mRNP granule; RNP granule
Parent terms: is a intracellular membraneless organelle; is a supramolecular complex
Child terms with annotated genes: cytoplasmic ribonucleoprotein granule (223); nuclear ribonucleoprotein granule (118)
Aspect: cellular component
Further genes annotated only to more specific terms: 339
Evidence codes: IBA biological aspect of ancestor

Genes annotated directly (1):
- RAP (RAP): is active in, IBA
